Organism: Macaca mulatta
Source: Gene Ontology annotations
Aspect: molecular function
Evidence codes: IBA biological aspect of ancestor; IEA electronic annotation

Genes annotated directly (4):
- UBTF (upstream binding transcription factor): enables, IBA; IEA
- TAF1C (TATA-box binding protein associated factor, RNA polymerase I subunit C): enables, IEA
- TAF1 (TATA-box binding protein associated factor 1): enables, IEA
- RRN3: enables, IEA | contributes to, IBA

GO term: RNA polymerase I general transcription initiation factor activity
A general transcription initiation factor activity that contributes to transcription start site selection and transcription initiation of genes transcribed by RNA polymerase I. Factors required for RNA polymerase I transcription initiation include upstream activation factor (UAF), core factor (CF), TATA binding protein (TBP) and RRN3. In all species characterized, RNA polymerase I transcribes a large polycistronic transcript that is processed into several mature rRNAs (3 or 4 depending on the species), including the large subunit rRNA (28S in humans), the small subunit rRNA (18S in humans), as well as one or two additional smaller rRNAs (the 5.8S rRNA in humans). In most species, this large rRNA transcript is the sole product of RNA polymerase I. However there are rare exceptions, such as Trypanosoma brucei, where RNA polymerase I also transcribes certain mRNAs.
Identifier: GO:0001181
Synonyms: general RNA polymerase I transcription factor activity; RNA polymerase I transcription general initiation factor activity
Parent terms: is a general transcription initiation factor activity
